# AUUCAUU

Organism: Rattus norvegicus
Source: miEAA, miRBase Seed family mature

microRNAs (1):
- rno-miR-664-3p
